Organism: Xenopus tropicalis
Source: Gene Ontology annotations
Aspect: biological process
Evidence codes: IBA biological aspect of ancestor; ISS sequence or structural similarity

Genes annotated directly (3):
- slc37a1: involved in, IBA
- slc37a2: acts upstream of or within, ISS
- slc37a4 (solute carrier family 37 member 4): involved in, IBA

GO term: glucose-6-phosphate transport
The directed movement of glucose-6-phosphate into, out of or within a cell, or between cells, by means of some agent such as a transporter or pore. Glucose-6-phosphate is a monophosphorylated derivative of glucose with the phosphate group attached to C-6.
Identifier: GO:0015760
Parent terms: is a hexose phosphate transport
